Organism: Homo sapiens
Source: ChEA3 tissue library, osteoblast
Content: genes co-expressed with the factor in samples of this tissue

Co-expressed genes (300):
RNF138, PCGF6, UCHL5, ZNF85, CEP57, MMS22L, SLF1, TRDMT1, ZNF788P, CCDC18, SET, ZNF43, RBBP8, FAM133B, USP1, FAM111B, HAUS6, CGAS, DEK, YEATS4, CBX3, MTPAP, NUP54, CEP83, NUP43,
SCLT1, DPH6, FAM204A, LCORL, HSPA14, RNF168, HAT1, DBF4, MZT1, PHF14, CCDC138, C5orf34, HAUS3, EEF1AKMT2, WDHD1, MRPL42, ATAD5, DCLRE1C, GEMIN2, RNF2, RP11-673C5.1, EIF4E, SUZ12, LIN54, RNASEH2B,
MCM8, TIPIN, PRELID3B, ERI1, RRP15, TBC1D31, NOP58, CWF19L2, ZNF876P, AKAP7, CENPU, XRCC2, TEX30, HAUS2, FANCM, MEIOC, WDR89, NT5C3A, CEP78, FANCB, CEP57L1, SUV39H2, RFC4, MTAP, CCNC,
CEBPZ, CENPK, MIS18A, TMA16, MAGOHB, SEH1L, TADA2A, ZNF695, LRRC40, GTPBP8, ZNF267, ESCO2, LIN9, RPF2, ZGRF1, ZNF367, HELLS, LRRC74BNL, SFMBT1, RBM3, MIS18BP1, ZNF492, PBK, CHCHD3, FSD1L,
PRELID2, CNTLN, RARS1, TIMM21, GCFC2, DMC1, HMGB3, PRPS2, SUMO2, SNRPD1, CHEK1, GPN3, H2AZ2, ATG5, SGO1, SSBP1, CDC5L, CAMK4, SUB1, GMNN, CENPP, CYCS, MNS1, CACYBP, CCDC152,
SKA3, MTIF2, ZNF738, BDP1, EIF3M, HMGB2, ASF1A, ZNF680, NAE1, VTA1, SERBP1, DDIAS, DNAJC2, LRR1, DNAL1, ZNF93, CNOT7, SNRPB2, EXOSC9, MSH6, CCDC15, SNX5, SUGT1, PRPF18, ZNF519,
INO80C, NUF2, DEPDC7, CENPN, ANP32E, ZC3H15, MTBP, TP53AIP1, TTF1, CENPI, EFCAB11, MIX23, MND1, CENPQ, VRK1, UBE2T, MRE11, POLA1, SKA1, AGPAT5, UTP23, CDK1, COX11, CMSS1, CMC2,
PAK1IP1, SNRPA1, FAM216A, ZNF138, MRRF, SRFBP1, EXOSC3, SMIM8, GNG10, ANKRD18B, CCDC59, MOB4, CENPH, METAP2, TRA2B, SGO2, COPS2, DNAJC9, CBFB, ALKBH3, SNRPE, CENPA, MPHOSPH9, QTRT2, PRKRA,
C8orf88, GCSH, POLQ, HBS1L, SREK1IP1, LSM5, ATAD2, HMGB1, GTPBP10, MAB21L4, BCAS2, TSR1, PPP1CC, MNAT1, GPR19, SLC25A33, DUSP12, BARD1, MED6, AKR7L, RP11-572P18.1, PSMD12, NECAB1, TXNDC9, PPIL4,
ADK, CEP15, NUP35, RPGR, DSN1, IMMP1L, SFXN2, MAK16, ZNF675, FEN1, NUDT15, NSL1, PAX2, RPE, OIP5, THAP10, EEF1E1, COX16, PSMD14, MYCBP, VCF2, ZWILCH, SLC25A40, POC5, UTP11,
MLF1, ZNF724, CDKN3, SKA2, EIF2A, CASP6, TFAM, EIF2S1, HSF2, SVIP, MRPL30, CYP4F3, SPC25, EMC3-AS1, STPG4, POLR3K, MCUB, TPRKB, FBXO48, TUBA3C, NEK2, RAD54B, GZMA, H3-3B, ZNF530,
PPAT, CDC123, NDUFAF5, RAD51AP1, SLC25A53, XAGE1B, CEP70, TNNT1, BBIP1, PCLAF, KIF18A, IFT25, CNTRL, MAD2L1, NPM1, ANAPC10, ITGB3BP, NDUFAF6, SMC1B, ENY2, NTAQ1, CSKMT, RPP30, BCCIP, RPL22L1

Transcription factor: ZNF100 (zinc finger protein 100)
